Organism: Mus musculus
Source: miEAA, GO Annotations indirect mature

microRNAs (3):
- mmu-miR-124-3p
- mmu-miR-3971
- mmu-miR-5046

microRNA set: cerebral cortex GABAergic interneuron fate commitment (GO:0021893)
